# TBX19 (T-box transcription factor 19)

Organism: Homo sapiens
Source: ChEA3 tissue library, cervix
Content: genes co-expressed with the factor in samples of this tissue

Co-expressed genes (300):
UBXN10, PPP1R42, MTND3P12, SH2D1B, CDK20, RP11-548H18.2, AGR3, CAPSL, PIGFP2, PDCL3P4, CIMAP3, MTCYBP23, C10orf105, CRISP2, BEND5, GLULP3, CTC-512J14.5, CCDC89, KCNQ3, RP11-509M23.1, RP11-177C12.1, RPL30P4, HNRNPA1P25, C12orf56, RPS7P5,
RP11-321A17.3, DNAH10, NPM1P41, RP11-379B18.1, RP11-320A16.1, RP11-389O22.5, PSMA6P1, RP13-228J13.5, NPM1P38, HNRNPA3P4, BCLAF1P1, RP11-290L7.3, RP11-155G14.1, RP1-22N22.1, RPL23AP83, MEIG1, MS4A3, SPRR2B, RP11-227H15.7, RP11-793K1.1, RP11-234N17.1, CIB3, UNC93B6, AC104308.2, RPS3AP14,
AC104076.2, ITLN1, CEACAM4, C1orf87, RP11-428L21.2, RP4-612B18.1, ZNF223, RPL17P45, KIR2DS1, RP11-151H2.3, RPL7P2, MMEL1, PIP, OFD1P15Y, RPL26P34, RPL7P27, RP11-341D18.6, OR9A4, DEFA4, AP000797.1, MTCYBP22, RP11-507E23.1, ATP5PDP1, RPL18AP14, WASF4P,
ADORA3, RPL13AP2, TOMM20P2, RP11-34E5.4, RP11-126M14.1, KRT8P10, CISD1P1, HMGB1P17, CPN1, KCTD9P3, RPL36P20, ECT2L, RP11-289K10.1, TCP1P1, RPL14P3, RP1-102G20.2, RP11-724O16.1, RP11-176H8.3, RP11-463H24.1, GPX6, SPAG17, RP11-558F24.2, RPL23AP72, AC018463.5, PMM2P1,
RP3-329A5.1, FABP5P3, TNNT3, TMEM233, RPL4P4, MTCO2P2, HSPE1P6, RP11-253E3.1, DYNLRB2, COX6B1P3, SEZ6L, CACNA1B, RP11-449H3.2, EBF2, KLF2P2, NXNL1, RP5-827C21.1, LGALS12, RP3-521E19.3, RP11-59H7.1, NAPSB, AC090804.1, BLACE, ACRBP, IL19,
RPL7AP31, FNDC5, ATP6V1G2-DDX39B, AGO4, ZNF671, CFAP90, SSX13P, RPS24P8, C10orf53, CLC, RP11-55K22.2, CFAP210, GAPDHP70, RP5-935K16.2, ZIC1, USP50, RPL7AP33, RPS24P16, KCNA2, SVBP, RPL3P10, PCDHB19P, TERB2, GLT1D1, TUBBP1,
GPX7, UPF3AP3, FAM163A, HBB, DRC5, RP11-327P2.7, TAF1L, GOLGA6L1, RP11-157F20.1, RTP4, CNTN3, MUSTN1, PRDM16, RPL23AP21, CD247, PF4, ARGFXP1, TMEM242, RP11-686D22.7, IFTAP, GJD4, RP11-537I16.2, CX3CR1, RPL37P6, FRG1EP,
ROPN1L, RP11-401E5.2, BDP1P, CFAP43, MCUB, ENPP5, CERKL, SDR16C6P, TDRD1, RP11-1012A1.7, DTX1, S100A7, BANK1, RPS15AP6, FDPSP2, CD1D, FHP1, FRG1JP, GPR160, HNRNPCP4, IQCK, SLC22A16, RWDD3, MAP10, RPL12P28,
TRPC5, FAM124B, RBMY2FP, LDAH, CLMB, MRPL1, HAL, RPL3P9, ANO7L1, FSCN3, CFAP300, OR6R2P, RP11-108B14.4, JHY, KIT, RTN1, VPREB3, FNDC3CP, C5, XXBAC-BPG541D20.6, CTC-421K24.1, SPAG1, SERPINB11, SNTN, LRRIQ1,
CCDC7, JMJD7, IFT88, CDPF1, RNF135, ERP27, DUXAP7, TSKS, RP11-343B5.1, RP11-219I21.1, KY, FRMD7, ANKRD55, RPL7AP30, RP11-36C20.1, BOLL, BPGM, BRAFP1, SEC63P1, RNF130, PGM2, DDO, FRAT1, CTDSPL, TOR1AIP1,
FAM229B, RP5-874C20.8, NPM1P23, OMA1, SKAP2, SDR16C5, AC016894.1, CMC4, RIDA, SERPINB8, CLEC1B, NPM2, AMER2, HPF1, C11orf21, CHRNA2, MTIF3, TMEM14A, SETP9, ABRA, SUGT1P2, SPA17, AC006042.8, VAMP4, MOG,
RPP40, TRMT10A, WDSUB1, DHRS7, CTA-963H5.5, CTA-85E5.6, CEACAM7, HVCN1, IFT74, CSNK1A1L, LRRFIP1, SPRR2E, DUX4L50, PLPP7, CYSLTR2, NAGA, FRS3, CXCL17, MNS1, RP11-118F2.2, CFAP46, NMRK1, OSCP1, PLA2G10, NIPSNAP3B
